Organism: Rattus norvegicus
Source: miEAA, miRTarBase mature

microRNAs (2):
rno-miR-27a-3p, rno-miR-27b-3p

microRNA set: Rxra
